episodic kinesigenic dyskinesia 1
Homo sapiens, GenCC gene-disease validity submissions

Identifier: MONDO:0100352

Genes (1):
- PRRT2 (proline rich transmembrane protein 2): strong (autosomal dominant, Labcorp Genetics (formerly Invitae)) PMID:20301633 PMID:22243967
